# CXXC1 (CXXC finger protein 1) (part 1 of 4)

Organism: Homo sapiens
Source: GTRD 20.06
Method: at least one ChIP-seq meta-cluster of the factor in the promoter, -1000 to +100 bp from the transcription start site

Bound genes (10814):
A1BG-AS1, A2M-AS1, AAAS, AACS, AAGAB, AAK1, AAMDC, AAMP, AANAT, AAR2, AARS2, AARSD1, AASDH, AASDHPPT, AATF, ABAT, ABCA11P, ABCA2, ABCB10, ABCB4, ABCB6, ABCB8, ABCB9, ABCC1, ABCC11,
ABCC4, ABCC5, ABCD1, ABCD3, ABCD4, ABCE1, ABCF1, ABCF2, ABCG2, ABHD10, ABHD11, ABHD12, ABHD13, ABHD14A, ABHD14A-ACY1, ABHD14B, ABHD15, ABHD16A, ABHD17A, ABHD17B, ABHD17C, ABHD18, ABHD3, ABHD4, ABHD5,
ABHD6, ABHD8, ABI1, ABITRAM, ABL1, ABL2, ABLIM1, ABLIM2, ABR, ABRAXAS2, ABT1, ABTB1, ABTB2, ABTB3, AC000403.1, AC001226.1, AC002310.4, AC002368.1, AC002470.1, AC003102.1, AC004771.3, AC004771.4, AC004803.1, AC004839.2, AC004854.2,
AC004895.1, AC004908.2, AC005229.4, AC005288.1, AC005332.1, AC005342.1, AC005523.1, AC005614.1, AC005696.1, AC005759.1, AC005779.2, AC005785.1, AC005786.2, AC006449.6, AC007029.1, AC007405.2, AC007493.2, AC007663.3, AC007834.1, AC007881.3, AC008572.1, AC008608.2, AC008622.2, AC008686.1, AC008734.2,
AC008735.2, AC008763.1, AC008764.6, AC008875.1, AC008897.2, AC009097.4, AC009133.2, AC009133.4, AC009163.7, AC009309.1, AC009403.2, AC009495.3, AC009570.1, AC009812.1, AC009961.1, AC010198.1, AC010271.2, AC010319.3, AC010336.1, AC010632.1, AC010654.1, AC010735.2, AC010761.5, AC010761.6, AC010913.1,
AC010997.3, AC011445.2, AC011466.1, AC011468.5, AC011498.1, AC011815.1, AC012306.2, AC012313.9, AC012358.3, AC012676.3, AC013394.1, AC013565.3, AC015795.1, AC015802.4, AC015849.2, AC015871.4, AC016027.1, AC016257.1, AC016405.2, AC016737.2, AC016738.1, AC016773.1, AC017083.1, AC017100.1, AC018653.1,
AC018730.1, AC019131.1, AC019257.2, AC020659.2, AC020765.2, AC020910.5, AC020922.4, AC020934.2, AC021016.3, AC021491.1, AC022098.2, AC022098.4, AC022113.1, AC022154.1, AC022182.1, AC022364.1, AC022509.3, AC022916.1, AC023389.1, AC023509.3, AC023790.2, AC024267.6, AC024909.1, AC025262.1, AC025287.2,
AC025580.3, AC025766.1, AC026191.1, AC026202.2, AC026691.1, AC026770.1, AC026803.2, AC027031.2, AC027307.1, AC027644.3, AC027682.6, AC034102.3, AC040914.1, AC044849.1, AC048341.2, AC051619.7, AC053503.5, AC064801.1, AC064836.3, AC067750.1, AC067930.1, AC068025.1, AC068205.2, AC068473.5, AC068580.1,
AC068724.1, AC068831.6, AC069148.1, AC069185.1, AC069213.1, AC073046.1, AC073263.2, AC073508.3, AC073842.2, AC074032.1, AC074044.1, AC074050.2, AC078802.1, AC078846.1, AC078929.1, AC079174.1, AC079305.1, AC079305.3, AC079313.2, AC079447.1, AC079610.1, AC080013.5, AC083843.2, AC083880.1, AC084018.2,
AC084125.1, AC084809.1, AC087164.1, AC087239.1, AC087289.2, AC087388.1, AC087623.2, AC087752.3, AC090115.1, AC090360.1, AC090607.5, AC090826.2, AC090844.2, AC091212.1, AC091271.1, AC091965.1, AC092117.1, AC092119.3, AC092279.1, AC092295.1, AC092720.1, AC092944.1, AC093152.1, AC093249.2, AC093503.1,
AC098850.2, AC098934.4, AC099343.2, AC099811.5, AC100778.2, AC100778.3, AC100793.2, AC100835.1, AC103724.3, AC103952.1, AC104123.1, AC104187.1, AC104564.2, AC104662.2, AC104985.1, AC105137.2, AC106028.2, AC106739.1, AC108142.1, AC110285.5, AC110285.6, AC110769.2, AC112236.2, AC112907.1, AC112907.3,
AC114271.1, AC114488.3, AC114730.1, AC114956.1, AC114956.3, AC116036.2, AC116351.2, AC117394.2, AC118553.1, AC118755.2, AC120498.9, AC126763.1, AC130343.2, AC132872.1, AC133550.3, AC134043.2, AC134349.1, AC134682.1, AC134772.1, AC135048.3, AC135050.5, AC137590.2, AC137630.3, AC138207.4, AC138466.1,
AC139530.1, AC142472.1, AC145285.3, AC147067.1, AC211476.2, AC231533.1, AC233280.1, AC233992.1, AC233992.3, AC239799.1, AC242426.2, AC242426.3, AC243571.2, AC243585.2, AC245052.1, AC254633.1, ACAA1, ACACA, ACACB, ACAD10, ACAD11, ACAD8, ACAD9, ACADM, ACADS,
ACADSB, ACADVL, ACAP2, ACAP3, ACAT1, ACAT2, ACBD3, ACBD4, ACBD7, ACCS, ACD, ACHE, ACIN1, ACKR1, ACKR2, ACLY, ACO1, ACO2, ACOT13, ACOT7, ACOT8, ACOT9, ACOX1, ACOX3, ACP1,
ACP2, ACSF3, ACSL1, ACSL3, ACSL4, ACSS2, ACSS3, ACTB, ACTG1, ACTL6A, ACTMAP, ACTN1, ACTN1-DT, ACTN3, ACTN4, ACTR10, ACTR1A, ACTR1B, ACTR2, ACTR3, ACTR6, ACTR8, ACVR1B, ACVR2B, ACY1,
ACYP2, ADA, ADAM10, ADAM15, ADAM17, ADAM22, ADAM23, ADAM9, ADAMTS17, ADAMTS3, ADAMTS6, ADAMTSL4, ADAMTSL5, ADAP2, ADAR, ADARB1, ADAT2, ADAT3, ADCK1, ADCK2, ADCK5, ADCY3, ADCY7, ADD1, ADD3,
ADD3-AS1, ADGRA3, ADGRE5, ADGRF3, ADGRL1, ADGRL1-AS1, ADGRL2, ADGRL3, ADGRV1, ADHFE1, ADI1, ADIPOR2, ADISSP, ADK, ADNP, ADNP-AS1, ADNP2, ADO, ADORA2A, ADPGK, ADPRM, ADPRS, ADRM1, ADSL, AEBP2,
AEN, AF111167.1, AF129075.2, AF213884.3, AFDN, AFF1, AFF2, AFF3, AFF4, AFF4-DT, AFG1L, AFG2A, AFG2B, AFG3L1P, AFG3L2, AFTPH, AGA, AGAP3, AGBL3, AGBL5, AGBL5-AS1, AGFG1, AGGF1, AGK, AGK-DT,
AGL, AGO2, AGO3, AGPAT1, AGPAT2, AGPAT3, AGPAT5, AGPS, AGPS-DT, AGRN, AGTPBP1, AHCTF1, AHCY, AHCYL1, AHCYL2, AHI1, AHI1-DT, AHR, AHSA1, AHSA2P, AHSP, AIDA, AIFM2, AIMP1, AIMP2,
AIP, AIRIM, AJUBA, AK2, AK3, AK4, AK5, AK6, AK7, AKAP1, AKAP1-DT, AKAP10, AKAP11, AKAP13, AKAP17A, AKAP19, AKAP3, AKAP5, AKAP7, AKAP8, AKAP8L, AKAP9, AKIP1, AKIRIN1, AKIRIN2,
AKR1A1, AKR1D1, AKR1E2, AKR7A2, AKT1, AKT1S1, AKT2, AKT3, AKTIP, AL008635.1, AL020996.1, AL020997.2, AL021878.2, AL022157.1, AL022313.2, AL023803.3, AL023806.1, AL031432.3, AL031665.2, AL031710.2, AL031848.2, AL033528.2, AL034374.1, AL034428.1, AL035701.1,
AL049597.2, AL049780.2, AL049796.1, AL080276.2, AL109614.1, AL109811.4, AL109976.1, AL118558.3, AL121761.1, AL121906.1, AL121944.1, AL132857.1, AL133551.1, AL136131.3, AL136172.1, AL136301.1, AL136309.4, AL137009.1, AL137060.3, AL137856.1, AL138762.1, AL138767.1, AL138831.1, AL138831.2, AL138966.2,
AL138995.1, AL139035.1, AL139099.4, AL139286.2, AL139288.1, AL139412.1, AL139424.1, AL157400.5, AL157813.1, AL157888.1, AL158152.2, AL158211.3, AL158835.2, AL160313.1, AL161937.1, AL162258.2, AL162311.3, AL162497.1, AL162713.1, AL353708.1, AL353708.3, AL353771.1, AL353801.3, AL354707.1, AL354892.1,
AL354919.2, AL355001.2, AL355075.4, AL355490.2, AL356488.2, AL357078.1, AL357314.1, AL358472.4, AL358473.1, AL358933.1, AL359182.1, AL359258.2, AL359397.1, AL359710.1, AL359711.2, AL359764.1, AL359878.1, AL360182.2, AL391069.3, AL391262.1, AL392046.1, AL392172.1, AL442128.2, AL445685.1, AL449423.1,
AL450344.3, AL451007.2, AL451085.1, AL512288.1, AL512604.3, AL512625.2, AL513211.1, AL513320.1, AL590714.1, AL590787.1, AL592166.1, AL592494.2, AL596094.1, AL627171.1, AL645608.1, AL645939.4, AL645941.3, AL663074.1, AL691403.2, AL691432.2, AL731577.2, AL732314.6, ALAD, ALAS1, ALDH16A1,
ALDH18A1, ALDH1A3-AS1, ALDH1B1, ALDH3A2, ALDH3B1, ALDH4A1, ALDH6A1, ALDH7A1, ALDH9A1, ALDOA, ALG1, ALG10, ALG10B, ALG12, ALG13, ALG14, ALG1L9P, ALG2, ALG3, ALG5, ALG6, ALG9, ALKBH1, ALKBH3, ALKBH4,
ALKBH5, ALKBH7, ALKBH8, ALMS1, ALOX5, ALOXE3, ALS2, ALYREF, AMACR, AMBRA1, AMD1, AMDHD1, AMDHD2, AMER1, AMFR, AMIGO2, AMMECR1L, AMPD2, AMPD3, AMZ2, AMZ2P1, ANAPC10, ANAPC11, ANAPC13, ANAPC15,
ANAPC16, ANAPC2, ANAPC4, ANAPC5, ANAPC7, ANG, ANGEL1, ANK1, ANKAR, ANKEF1, ANKFY1, ANKH, ANKHD1, ANKHD1-DT, ANKHD1-EIF4EBP3, ANKIB1, ANKLE1, ANKLE2, ANKMY1, ANKMY2, ANKRA2, ANKRD10, ANKRD11, ANKRD12, ANKRD13A,
ANKRD13B, ANKRD13C-DT, ANKRD13D, ANKRD16, ANKRD17, ANKRD17-DT, ANKRD23, ANKRD24, ANKRD27, ANKRD28, ANKRD33B, ANKRD34A, ANKRD36, ANKRD36B, ANKRD37, ANKRD39, ANKRD40, ANKRD44, ANKRD46, ANKRD50, ANKRD54, ANKRD6, ANKRD9, ANKS1A, ANKS3,
ANKS6, ANKZF1, ANLN, ANO10, ANO8, ANP32A, ANP32B, ANP32E, ANTKMT, ANTXR2, ANXA11, ANXA2, ANXA2R, ANXA2R-AS1, ANXA4, ANXA5, AOPEP, AP000350.5, AP000640.1, AP000692.2, AP000769.2, AP000892.1, AP000894.4, AP000936.1, AP001062.2,
AP001107.3, AP001107.5, AP001160.2, AP001160.3, AP001178.1, AP001267.1, AP001269.4, AP001412.1, AP001432.1, AP001437.1, AP001453.1, AP001496.2, AP001619.1, AP002433.1, AP004609.3, AP005329.3, AP006287.2, AP006621.1, AP1AR, AP1B1, AP1G1, AP1G2, AP1M1, AP1S1, AP1S2,
AP2A1, AP2A2, AP2M1, AP2S1, AP3B2, AP3D1, AP3M1, AP3M2, AP3S1, AP3S2, AP4B1, AP4E1, AP4M1, AP4S1, AP5B1, AP5M1, AP5S1, AP5Z1, APAF1, APBA3, APBB1, APBB2, APBB3, APCDD1, APEH,
APEX1, APEX2, APH1A, APH1B, API5, APIP, APLF, APLP2, APMAP, APOBEC3C, APOBEC3D, APOBEC3G, APOLD1, APOM, APOO, APP, APP-DT, APPBP2, APPL1, APPL2, APRT, APTR, APTX, AQP1, AQR,
ARAF, ARAP1, ARAP2, ARAP2-AS1, ARB2A, ARCN1, AREG, AREL1, ARF1, ARF3, ARF4, ARF5, ARFGAP1, ARFGAP2, ARFGAP3, ARFGEF1, ARFGEF1-DT, ARFGEF2, ARFGEF3, ARFIP1, ARFIP2, ARFRP1, ARG2, ARGLU1, ARHGAP1,
ARHGAP11A, ARHGAP11B-DT, ARHGAP12, ARHGAP17, ARHGAP18, ARHGAP19, ARHGAP19-SLIT1, ARHGAP21, ARHGAP26, ARHGAP28, ARHGAP31-AS1, ARHGAP32, ARHGAP33, ARHGAP4, ARHGAP42, ARHGAP5, ARHGDIA, ARHGEF1, ARHGEF11, ARHGEF12, ARHGEF18, ARHGEF19, ARHGEF2, ARHGEF2-AS2, ARHGEF28,
ARHGEF3, ARHGEF37, ARHGEF39, ARHGEF40, ARHGEF7, ARHGEF9, ARID1A, ARID1B, ARID2, ARID3A, ARID3B, ARID4A, ARID4B, ARID5A, ARIH1, ARIH2, ARL1, ARL13B, ARL14EP, ARL15, ARL16, ARL2, ARL2-SNX15, ARL2BP, ARL4A,
ARL4C, ARL5A, ARL6, ARL6IP1, ARL6IP4, ARL6IP5, ARL6IP6, ARL8B, ARMC1, ARMC10, ARMC2, ARMC6, ARMC8, ARMCX4, ARMCX5, ARMCX5-GPRASP2, ARMH3, ARMH4, ARNT, ARPC1A, ARPC1B, ARPC2, ARPC3, ARPC4, ARPC4-TTLL3,
ARPC5L, ARPP19, ARPP21, ARRB2, ARRDC1-AS1, ARRDC2, ARRDC3, ARSG, ARSK, ARV1, ARVCF, ASAH1, ASAH2B, ASAP1, ASAP2, ASAP3, ASB16-AS1, ASB6, ASB7, ASB8, ASCC1, ASCC2, ASCC3, ASF1B, ASH1L,
ASH2L, ASL, ASNS, ASNSD1, ASPH, ASPSCR1, ASTE1, ASTN2, ASXL1, ASXL3, ATAD1, ATAD2, ATAD2B, ATAD3A, ATAD3B, ATAD5, ATAT1, ATE1, ATF1, ATF2, ATF3, ATF4, ATF5, ATF6, ATF6-DT,
ATF6B, ATF7, ATF7-NPFF, ATF7IP, ATF7IP2, ATG101, ATG12, ATG13, ATG14, ATG16L1, ATG16L2, ATG2A, ATG2B, ATG4B, ATG4C, ATG4D, ATG5, ATG7, ATG9A, ATIC, ATL2, ATL3, ATM, ATMIN, ATN1,
ATOSA, ATOSB, ATOX1, ATP10D, ATP11A, ATP11B, ATP13A1, ATP13A2, ATP13A3, ATP13A4, ATP1A1, ATP1A1-AS1, ATP1B1, ATP1B3, ATP23, ATP2A1, ATP2A1-AS1, ATP2A2, ATP2B1, ATP2B1-AS1, ATP2C1, ATP5F1A, ATP5F1B, ATP5F1C, ATP5F1D,
ATP5F1E, ATP5IF1, ATP5MC1, ATP5MC2, ATP5ME, ATP5MF, ATP5MF-PTCD1, ATP5MG, ATP5MJ, ATP5MK, ATP5PB, ATP5PD, ATP5PF, ATP5PO, ATP6AP1, ATP6AP1-DT, ATP6AP2, ATP6V0A1, ATP6V0A2, ATP6V0B, ATP6V0C, ATP6V0D1, ATP6V0D1-DT, ATP6V1A, ATP6V1B2,
ATP6V1C1, ATP6V1D, ATP6V1E1, ATP6V1E2, ATP6V1G1, ATP6V1H, ATP7A, ATP8A1, ATP8B1-AS1, ATP8B2, ATP8B3, ATP9B, ATPAF1, ATPAF2, ATPSCKMT, ATR, ATRAID, ATRN, ATRNL1, ATXN10, ATXN1L, ATXN2, ATXN2-AS, ATXN2L, ATXN3,
ATXN7, ATXN7L1, ATXN7L3, ATXN7L3B, AUH, AUNIP, AUP1, AURKAIP1, AURKB, AUTS2, AVEN, AVL9, AVPI1, AXDND1, AZI2, AZIN1, B3GALNT2, B3GALT4, B3GALT6, B3GALT9, B3GAT3, B3GLCT, B3GNT2, B3GNT8, B4GALT1-AS1,
B4GALT2, B4GALT4, B4GALT6, B4GALT7, B4GAT1, B4GAT1-DT, B9D1, B9D2, BABAM1, BABAM2, BACC1, BACE1, BACH2, BAD, BAG2, BAG3, BAG4, BAG5, BAG6, BAHCC1, BAIAP3, BAK1, BANF1, BANP, BAP1,
BASP1-AS1, BATF3, BAX, BAZ1A, BAZ1B, BAZ2A, BBC3, BBIP1, BBLN, BBOF1, BBS1, BBS2, BBS4, BBS7, BBS7-DT, BBX, BCAP29, BCAP31, BCAR3, BCAS2, BCAS3, BCAS4, BCAT1, BCAT2, BCCIP,
BCDIN3D, BCDIN3D-AS1, BCKDK, BCL10, BCL11A, BCL2, BCL2L1, BCL2L11, BCL2L12, BCL2L13, BCL2L2, BCL2L2-PABPN1, BCL3, BCL6, BCL7A, BCL7B, BCL7C, BCL9, BCL9L, BCLAF1, BCOR, BCORL1, BCS1L, BDH1, BDNF-AS,
BDP1, BECN1, BEND3, BEND5, BEND6, BEND7, BET1, BET1L, BFAR, BFSP1, BHLHE40, BHLHE41, BICD1, BICD2, BICDL1, BICRA, BICRA-AS2, BICRAL, BID, BIN1, BIN3, BIRC2, BIRC3, BIRC5, BIRC6,
BIVM, BKGD, BLCAP, BLM, BLMH, BLOC1S1, BLOC1S2, BLOC1S3, BLOC1S5, BLOC1S5-TXNDC5, BLOC1S6, BLTP1, BLTP2, BLTP3A, BLTP3B, BLTP3B-DT, BLVRB, BLZF1, BMAL2, BMF, BMI1, BMP1, BMP2K, BMP2K-DT, BMP4,
BMP8B, BMPR1A, BMPR2, BMS1, BMS1P4, BMS1P4-AGAP5, BNC2, BNIP1, BNIP2, BNIP3, BNIP3L, BOD1, BOD1L1, BOLA1, BOLA3, BOLA3-DT, BOP1, BORA, BORCS5, BORCS7, BORCS8, BPGM, BPHL, BPNT2, BPTF,
BRAF, BRAP, BRAT1, BRCA1, BRCA2, BRD1, BRD10, BRD2, BRD3, BRD3OS, BRD4, BRD7, BRD8, BRD9, BRF1, BRF2, BRI3, BRIP1, BRMS1, BROX, BRPF1, BRPF3, BRWD1, BRWD3, BSCL2,
BSG, BTBD1, BTBD10, BTBD2, BTBD3, BTBD6, BTBD7, BTBD9, BTF3, BTF3L4, BTG1, BTG2-DT, BTG3, BTN2A3P, BTNL12P, BTRC, BUB1, BUB1B, BUB3, BUD13, BUD13-DT, BUD31, BX323046.1, BYSL, BZW1,
BZW1-AS1, BZW2, C10orf143, C10orf88, C10orf95-AS1, C11orf24, C11orf58, C11orf65, C11orf68, C11orf71, C11orf91, C11orf98, C12orf43, C12orf60, C14orf119, C14orf93, C15orf40, C16orf46, C16orf86, C16orf95, C16orf95-DT, C17orf100, C17orf114, C17orf58, C17orf67,
C17orf75, C18orf32, C18orf54, C19orf12, C19orf25, C19orf38, C19orf44, C19orf47, C19orf48P, C19orf53, C19orf73, C1D, C1orf122, C1orf159, C1orf174, C1orf198, C1orf21-DT, C1orf35, C1orf50, C1orf52, C1orf53, C1orf56, C1orf74, C1QBP, C1RL,
C2, C20orf96, C21orf58, C21orf91, C22orf23, C22orf46P, C2CD2, C2CD2L, C2orf15, C2orf42, C2orf68, C2orf76, C2orf92, C3orf38, C3orf80, C4orf33, C4orf36, C4orf46, C5orf15, C5orf22, C5orf24, C5orf34, C6orf136, C6orf52, C6orf62,
C6orf89, C7orf25, C8G, C8orf33, C8orf44, C8orf58, C8orf76, C8orf82, C8orf88, C9, C9orf163, C9orf43, C9orf72, C9orf78, C9orf85, CA11, CA13, CA2, CA3, CA5B, CA5BP1, CAAP1, CAB39, CAB39L, CABIN1,
CABLES2, CACHD1, CACNA1G, CACNA2D1, CACNA2D4, CACNB3, CACNB4, CACTIN, CACUL1, CACYBP, CAGE1, CALCOCO1, CALHM2, CALM1, CALM2, CALM3, CALR, CALR3, CAMK1D, CAMK2D, CAMK2G, CAMKK1, CAMKK2, CAMKMT, CAMLG,
CAMSAP1, CAMSAP2, CAMTA1, CAMTA2, CANT1, CANX, CAP1, CAPG, CAPN1, CAPN1-AS1, CAPN10-DT, CAPN15, CAPN5, CAPN7, CAPNS1, CAPRIN1, CAPRIN2, CAPS2, CAPZA1, CAPZA2, CAPZB, CARD19, CARD8, CARF, CARHSP1,
CARHSP1-DT, CARM1, CARMIL1, CARNMT1, CARS1, CARS2, CASC2, CASC3, CASD1, CASK, CASKIN2, CASP2, CASP3, CASP6, CASP7, CASP8, CASP8AP2, CASP9, CAST, CASZ1, CAT, CATSPER2P1, CATSPERD, CATSPERG, CAV2,
CAV2-DT, CBFB, CBL, CBLL1, CBLL1-AS1, CBLN3, CBR3-AS1, CBR4, CBX1, CBX2, CBX3, CBX3P2, CBX4, CBX5, CBX7, CBX8, CBY1, CC2D2B, CCAR2, CCDC102A, CCDC102B, CCDC106, CCDC110, CCDC112, CCDC117,
CCDC12, CCDC121, CCDC122, CCDC124, CCDC125, CCDC126, CCDC127, CCDC137, CCDC138, CCDC14, CCDC142, CCDC144A, CCDC148, CCDC149, CCDC150, CCDC157, CCDC159, CCDC163, CCDC167, CCDC169, CCDC169-SOHLH2, CCDC174, CCDC18, CCDC184, CCDC186,
CCDC191, CCDC22, CCDC24, CCDC25, CCDC28A, CCDC28A-AS1, CCDC3, CCDC38, CCDC39-AS1, CCDC42, CCDC43, CCDC47, CCDC57, CCDC59, CCDC6, CCDC62, CCDC69, CCDC7, CCDC71, CCDC71L, CCDC77, CCDC82, CCDC85C, CCDC86, CCDC88A,
CCDC88B, CCDC9, CCDC90B, CCDC91, CCDC92, CCDC97, CCHCR1, CCM2L, CCNA2, CCNB1, CCNB2, CCNC, CCND1, CCND3, CCNDBP1, CCNE1, CCNE2, CCNF, CCNG1, CCNG2, CCNH, CCNI, CCNJ, CCNK, CCNL1,
CCNL2, CCNQ, CCNT1, CCNT2, CCNY, CCNYL1, CCP110, CCPG1, CCSER2, CCT2, CCT4, CCT5, CCT6A, CCT6B, CCT6P1, CCT6P3, CCT7, CCT8, CCZ1, CCZ1B, CCZ1P1, CD101-AS1, CD109, CD164, CD274,
CD2AP, CD2BP2, CD320, CD46, CD47, CD55, CD63, CD63-AS1, CD82, CD9, CD99, CD99P1, CDADC1, CDC123, CDC14A, CDC14B, CDC16, CDC20, CDC20-DT, CDC23, CDC25A, CDC25B, CDC25C, CDC26, CDC27,
CDC34, CDC37, CDC37L1, CDC37L1-DT, CDC40, CDC42, CDC42BPA, CDC42BPG, CDC42EP4, CDC42SE1, CDC42SE2, CDC45, CDC50A, CDC6, CDC7, CDC73, CDCA2, CDCA3, CDCA7, CDCA7L, CDCA8, CDH13-AS2, CDH2, CDH24, CDHR2,
CDHR3, CDIP1, CDIPT, CDIPTOSP, CDK1, CDK10, CDK11A, CDK11B, CDK12, CDK13, CDK16, CDK17, CDK18, CDK19, CDK2AP1, CDK2AP2, CDK4, CDK5, CDK5R1, CDK5RAP1, CDK5RAP2, CDK5RAP3, CDK6, CDK6-AS1, CDK7,
CDK8, CDK9, CDKAL1, CDKL1, CDKL3, CDKL5, CDKN1A, CDKN1B, CDKN2A, CDKN2B-AS1, CDKN2C, CDNF, CDON, CDR2, CDR2-DT, CDR2L, CDT1, CDV3, CDYL, CDYL-AS1, CDYL2, CEBPA-DT, CEBPG, CEBPZ, CECR2,
CELF1, CELF2, CELSR2, CELSR3, CENATAC, CENPA, CENPB, CENPBD1P, CENPC, CENPE, CENPF, CENPH, CENPI, CENPK, CENPL, CENPM, CENPN, CENPO, CENPP, CENPQ, CENPS, CENPS-CORT, CENPT, CENPU, CENPW,
CENPX, CEP104, CEP112, CEP120, CEP131, CEP135, CEP152, CEP162, CEP164, CEP170, CEP19, CEP192, CEP250, CEP290, CEP295, CEP350, CEP41, CEP43, CEP44, CEP55, CEP57, CEP57L1, CEP63, CEP68, CEP72,
CEP76, CEP78, CEP83, CEP83-DT, CEP95, CEPT1, CERS2, CERS4, CERT1, CES2, CETN2, CETN3, CETN3-AS1, CFAP119, CFAP184, CFAP20, CFAP206, CFAP210, CFAP221, CFAP263, CFAP298, CFAP298-TCP10L, CFAP36, CFAP410, CFAP418,
CFAP43, CFAP52, CFAP53, CFAP61, CFAP68, CFAP77, CFAP96, CFAP97, CFAP99, CFDP1, CFL1, CFL1P1, CFL2, CFLAR, CGGBP1, CGREF1, CGRRF1, CHAF1A, CHAF1B, CHAMP1, CHCHD1, CHCHD2, CHCHD3, CHCHD4, CHCHD5,
CHCHD6, CHCHD7, CHCT1, CHD1, CHD1L, CHD3, CHD4, CHD6, CHD7, CHD8, CHD9, CHEK1, CHEK2, CHERP, CHFR, CHIC2, CHID1, CHKA, CHKB, CHKB-CPT1B, CHKB-DT, CHLSN, CHML, CHMP1A, CHMP1B,
CHMP2A, CHMP3, CHMP4A, CHMP4B, CHMP5, CHMP6, CHMP7, CHN1, CHORDC1, CHP1, CHRAC1, CHRNA5, CHRNA7, CHROMR, CHST10, CHST11, CHST12, CHST15, CHSY1, CHTF18, CHTF8, CHUK, CHURC1-FNTB, CIAO2A, CIAO2B,
CIAO3, CIAPIN1, CIC, CILK1, CINP, CIP2A, CIPC, CIRBP, CIRSR, CISD1, CISD2, CISD3, CISH, CITED2, CIZ1, CKAP2, CKAP2-DT, CKAP2L, CKB, CKMT2-AS1, CKS1B, CKS2, CLASP1, CLASP2, CLASRP,
CLCN2, CLCN3, CLCN6, CLCN7, CLCNKB, CLDN6, CLDND1, CLEC16A, CLEC4OP, CLHC1, CLIC1, CLINT1, CLK1, CLK2, CLK3, CLMB, CLN3, CLN5, CLN6, CLN8, CLN8-AS1, CLNS1A, CLOCK, CLP1, CLPB,
CLPP, CLPTM1, CLPTM1L, CLPX, CLSTN1, CLTA, CLTB, CLTC, CLTCL1, CLUH, CMC1, CMC2, CMC4, CMPK1, CMPK2, CMTM3, CMTM6, CMTM7, CMTR2, CNBD2, CNBP, CNDP2, CNEP1R1, CNGA1, CNIH1,
CNIH3, CNIH4, CNN2, CNNM2, CNNM3, CNOT1, CNOT10, CNOT11, CNOT2, CNOT4, CNOT6, CNOT6L, CNOT7, CNOT8, CNOT9, CNP, CNPPD1, CNPY2, CNPY4, CNR1, CNST, CNTD1, CNTRL, CNTROB, COA1,
COA3, COA4, COA5, COA6, COA6-AS1, COA7, COA8, COASY, COG1, COG2, COG3, COG4, COG5, COG7, COG8, COIL, COL19A1, COL6A4P1, COL9A2, COLGALT1, COMMD1, COMMD10, COMMD2, COMMD3, COMMD3-BMI1,
COMMD4, COMMD5, COMMD6, COMMD7, COMMD8, COMMD9, COMT, COMTD1, COP1, COPA, COPB1, COPB2, COPB2-DT, COPE, COPG2, COPS2, COPS3, COPS4, COPS5, COPS6, COPS7A, COPS7B, COPS8, COPS8-DT, COPS9,
COPZ1, COPZ2, COQ10A, COQ10B, COQ2, COQ4, COQ5, COQ6, COQ7, COQ7-DT, COQ8A, COQ8B, COQ9, CORO1A, CORO1B, CORO1C, CORO2B, CORO6, CORO7, CORO7-PAM16, COTL1, COX10, COX10-DT, COX11, COX14,
COX15, COX16, COX17, COX18, COX19, COX20, COX4I1, COX5A, COX5B, COX6A1, COX6B1, COX6C, COX7A2, COX7A2L, COX7B, COX7C, COX8A, COX8C, COXFA4, COXFA4L3, CPAP, CPB2-AS1, CPD, CPEB2, CPEB3,
CPEB4, CPLANE2, CPNE1, CPNE3, CPNE8, CPOX, CPQ, CPS1, CPSF1, CPSF2, CPSF3, CPSF4, CPSF6, CPSF7, CPT2, CPTP, CR1, CRACD, CRACR2A, CRADD, CRAMP1, CRAT, CRBN, CRCP, CREB1,
CREB3, CREB3L2, CREB3L4, CREBBP, CREBL2, CREBRF, CREBZF, CREG1, CRELD1, CRELD2, CREM, CRIP2, CRK, CRKL, CRLF3, CRLS1, CROCCP2, CROCCP3, CRTAP, CRTC1, CRTC2, CRTC3, CRTC3-AS1, CRY1, CRY2,
CRYZ, CS, CSAD, CSDE1, CSE1L-DT, CSGALNACT2, CSGALNACT2-DT, CSK, CSKMT, CSNK1A1, CSNK1D, CSNK1E, CSNK1G2, CSNK2A1, CSNK2A2, CSNK2B, CSPP1, CSRNP1, CSRNP2, CST3, CSTB, CSTF2T, CSTF3, CSTF3-DT, CSTPP1,
CT75, CTBP1, CTBP1-DT, CTBP2, CTC1, CTCF, CTDNEP1, CTDP1, CTDP1-DT, CTDSP1, CTDSP2, CTDSPL2, CTH, CTHRC1, CTNNA1, CTNNA1-AS1, CTNNB1, CTNNBL1, CTNS, CTPS1, CTR9, CTSA, CTSC, CTSD, CTSO,
CTSZ, CTTN, CTTNBP2NL, CTU1, CTU2, CUEDC2, CUL1, CUL2, CUL3, CUL4A, CUL4B, CUL5, CUL9, CUTA, CUTC, CUX1, CWC15, CWC22, CWC25, CWC27, CWF19L1, CXorf58, CXXC4, CXXC5, CYB561,
CYB561A3, CYB561D1, CYB561D2, CYB5A, CYB5B, CYB5D1, CYB5D2, CYB5R4, CYB5R5, CYBA, CYBC1, CYBRD1, CYC1, CYCS, CYFIP1, CYFIP2, CYLD, CYP2E1, CYP2R1, CYP39A1, CYP46A1, CYP4V2, CYP51A1, CYP51A1-AS1, CYREN,
CYRIB, CYSRT1, CYTH1, CYTH2, CZIB, CZIB-DT, D2HGDH, DAAM1, DAB2, DAB2IP, DACT1, DACT3-AS1, DAG1, DAGLB, DALRD3, DANCR, DAO, DAP, DAP-DT, DAP3, DARS1, DARS1-AS1, DARS2, DAXX, DAZAP2,
DBF4, DBF4B, DBI, DBIL5P, DBNL, DBP, DBR1, DBT, DCAF1, DCAF11, DCAF12, DCAF13, DCAF15, DCAF16, DCAF17, DCAF4, DCAF5, DCAF6, DCAF8, DCAKD, DCBLD2, DCDC1, DCHS2, DCK, DCLRE1A,
DCLRE1B, DCLRE1C, DCP1A, DCP1B, DCP2, DCPH1, DCTD, DCTN1, DCTN2, DCTN4, DCTN5, DCTN6, DCTN6-DT, DCUN1D1, DCUN1D2, DCUN1D3, DCUN1D4, DCUN1D5, DCXR, DCXR-DT, DDAH2, DDB1, DDB2, DDHD1, DDHD1-DT,
DDHD2, DDI2, DDIAS, DDOST, DDX1, DDX10, DDX11, DDX11-AS1, DDX11L10, DDX17, DDX18, DDX19A, DDX19A-DT, DDX19B, DDX21, DDX23, DDX24, DDX25, DDX27, DDX31, DDX39A, DDX39B, DDX39B-AS1, DDX3X, DDX41,
DDX42, DDX46, DDX47, DDX49, DDX5, DDX50, DDX51, DDX52, DDX54, DDX55, DDX56, DDX59, DDX6, DDX60, DDX60L, DEAF1, DECR2, DEDD, DEDD2, DEGS1, DEK, DELE1, DENND10, DENND11, DENND1A,
DENND1B, DENND2B, DENND2D, DENND3, DENND3-AS1, DENND4A, DENND4B, DENND4C, DENND5B, DENND5B-AS1, DENND6A, DENND6A-DT, DENND6B, DENR, DEPDC1, DEPDC4, DEPDC5, DEPP1, DEPTOR, DERA, DERL1, DERL2, DESI1, DESI2, DET1,
DEXI, DFFA, DFFB, DGAT1, DGAT2, DGAT2-DT, DGCR2, DGCR6L, DGCR8, DGKA, DGKD, DGKE, DGKH, DGKQ, DGLUCY, DGUOK, DHCR24, DHDDS, DHFR, DHH-AS1, DHODH, DHPS, DHRS1, DHRS11, DHRS13,
DHRS3, DHRS4, DHRS4-AS1, DHRS7, DHRS7B, DHX15, DHX16, DHX29, DHX30, DHX32, DHX33, DHX34, DHX35, DHX36, DHX37, DHX38, DHX40, DHX57, DHX58, DHX8, DHX9, DIABLO, DIAPH1, DIAPH2, DIAPH3,
DICER1, DICER1-AS1, DIDO1, DIMT1, DIP2A, DIP2B, DIPK1A, DIPK2A, DIS3, DIS3L, DIS3L-AS1, DIS3L2, DISP3, DKC1, DLAT, DLD, DLEU2, DLG1, DLG1-AS1, DLG2, DLG4, DLGAP1-AS6, DLGAP4, DLGAP4-AS1, DLGAP5,
DLL1, DLST, DLX2, DLX2-DT, DMAC2, DMAC2L, DMAP1, DMD, DMGDH, DMTF1, DMTF1-AS1, DMTN, DMWD, DMXL1, DNA2, DNAAF1, DNAAF10, DNAAF3-AS1, DNAAF5, DNAAF8, DNAH7, DNAI1, DNAI4, DNAI7, DNAJA1,
DNAJA2, DNAJA2-DT, DNAJA3, DNAJA4, DNAJB1, DNAJB11, DNAJB12, DNAJB14, DNAJB2, DNAJB4, DNAJB5, DNAJB5-DT, DNAJB6, DNAJB9, DNAJC1, DNAJC10, DNAJC11, DNAJC13, DNAJC14, DNAJC16, DNAJC17, DNAJC18, DNAJC19, DNAJC2, DNAJC21,
DNAJC24, DNAJC27, DNAJC27-AS1, DNAJC28, DNAJC3, DNAJC3-DT, DNAJC4, DNAJC5, DNAJC7, DNAJC8, DNAJC9-AS1, DNAL1, DNAL4, DNASE1, DNM1, DNM1L, DNM2, DNMT1, DNMT3A, DNMT3B, DNPEP, DNPEP-AS1, DNPH1, DNTTIP1, DNTTIP2,
DOCK11, DOCK2, DOCK4, DOCK5, DOCK7, DOCK7-DT, DOCK8, DOCK9, DOHH, DOK6, DOLK, DOLPP1, DONSON, DOP1A, DORIP1, DOT1L, DPAGT1, DPCD, DPH1, DPH2, DPH3, DPH5, DPH5-DT, DPH6, DPH6-DT,
DPH7, DPM1, DPM2, DPP10, DPP10-AS1, DPP3, DPP7, DPP8, DPP9, DPY19L2P2, DPY19L2P3, DPY19L3, DPY19L3-DT, DPY19L4, DPYSL2, DPYSL3, DRAM1, DRAM2, DRAP1, DRC10, DRC3, DRC4, DRC8, DRC9, DRG1,
DRG2, DROSHA, DSCC1, DSE, DSEL-AS1, DSG2, DSN1, DST, DSTN, DSTYK, DTD1, DTD2, DTL, DTNA, DTNB, DTWD1, DTWD2, DTX3L, DTYMK, DUS1L, DUS2, DUS3L, DUS4L, DUSP10, DUSP11,
DUSP12, DUSP14, DUSP16, DUSP18, DUSP2, DUSP22, DUSP23, DUSP28, DUSP3, DUSP5, DUSP6, DUSP7, DUT, DUT-AS1, DVL1, DVL2, DVL3, DXO, DYM, DYNC1I2, DYNC1LI2-DT, DYNC2H1, DYNC2I1, DYNC2I2, DYNC2LI1,
DYNLL1, DYNLL2-DT, DYNLRB1, DYNLRB2, DYNLT2, DYNLT2B, DYRK1A, DYRK1B, DYRK2, DYRK3, DYRK3-AS1, DYRK4, DZANK1, DZIP3, E2F2, E2F3, E2F4, E2F5, E2F6, E2F8, E4F1, EAF1, EAF2, EARS2, EBAG9,
EBF1, EBF2, EBLN3P, ECD, ECE1, ECE2, ECH1, ECHDC1, ECHDC3, ECI1, ECI2, ECI2-DT, ECPAS, ECSIT, ECT2, EDARADD, EDC3, EDC4, EDEM1, EDEM2, EDEM3, EDIL3, EDIL3-DT, EDRF1, EDRF1-DT,
EEA1, EED, EEF1A1, EEF1A1P23, EEF1AKMT2, EEF1AKMT3, EEF1B2, EEF1D, EEF1E1, EEF2, EEFSEC, EEIG1, EEIG2, EFCAB11, EFCAB14, EFCAB6, EFCAB6-DT, EFCAB7, EFEMP2, EFHB, EFHC1, EFHD2, EFL1, EFNB1, EFNB2,
EFR3A, EFR3B, EGLN2, EGR1, EGR2, EHBP1, EHBP1L1, EHD1, EHHADH, EHMT1, EHMT2, EI24, EID1, EIF1, EIF1AD, EIF1B, EIF2A, EIF2AK1, EIF2AK4, EIF2B1, EIF2B2, EIF2B3, EIF2B4, EIF2B5, EIF2D,
EIF2S1, EIF2S3, EIF3B, EIF3D, EIF3E, EIF3F, EIF3G, EIF3H, EIF3I, EIF3J-DT, EIF3K, EIF3L, EIF3M, EIF4A1, EIF4A2, EIF4A3, EIF4B, EIF4E2, EIF4EBP2, EIF4ENIF1, EIF4G1, EIF4G2, EIF4G3, EIF4H, EIF5,
EIF5A, EIF5B, EIF6, EIPR1, ELAC1, ELAC2, ELAVL1, ELF1, ELF2, ELF4, ELK1, ELK4, ELL, ELL2, ELL3, ELMO1, ELMO2, ELMO3, ELMOD1, ELMOD2, ELMOD3, ELOA, ELOA-AS1, ELOB, ELOC,
ELOF1, ELOVL1, ELOVL5, ELP1, ELP2, ELP3, ELP4, ELP5, ELP6, EMBP1, EMC1, EMC1-AS1, EMC10, EMC2, EMC3, EMC4, EMC6, EMC7, EMC8, EMD, EME1, EME2, EMG1, EMG1-1, EMILIN2,
EML1, EML3, EML6, EMP3, EMSY, EMSY-DT, ENAH, ENC1, ENDOD1, ENDOG, ENDOV, ENGASE, ENHO, ENKD1, ENKUR, ENO1, ENO1-AS1, ENO2, ENO3, ENOPH1, ENOX2, ENPP3, ENPP4, ENSA, ENSG00000004866
